DZIP1 (DAZ interacting zinc finger protein 1)
Homo sapiens, ChEA3 tissue library, hematopoietic

Content: genes co-expressed with the factor in samples of this tissue

Co-expressed genes (300):
HNF1B, FAHD2P1, MTND4LP25, RP11-1360M22.10, AC007967.3, RP11-640A1.4, AC063976.1, OR6F1, RP11-468N14.10, RP11-95P2.4, AC005105.2, CFAP61, KRT18P32, HSPA8P17, AC004840.8, VN1R90P, RP11-162I7.2, PRAMEF32P, TRBV26, HSPA8P20, LDB3, TMIGD1, CTB-14A14.2, RP11-486E2.1, PTPRR,
OR51N1P, PAICSP6, OR4H12P, RPL31P33, KRT8P47, ZKSCAN8P2, ZSWIM5P1, LYPLA1P1, BICD1, GUSBP1, PLA2G2C, CTD-3051L14.13, PCDHB17P, TTTY25P, BAGE2, RFX4, RP11-167P22.5, RP11-304C12.4, MTND4P1, AC139712.2, THADA, NR1H5P, PKD1L3, MTND2P29, CTD-2619J13.1,
RP13-395E19.2, BOLA3P1, AC004899.3, RP11-189G24.2, TOGARAM2, KLF18, SS18L2P2, PROP1, PABPC5, AC062016.1, ALKBH6, CLDN3, EXTL2P1, CD28, ALOX15P2, AC104389.32, TMEM221, AGGF1P4, RP11-787D11.1, RCC2P6, AC004980.9, ZNF385B, TEX101, KCNB1, SVOP,
AC092578.1, DEPDC4, TRAPPC12, RP11-572M11.2, ASB5, RPL36AP29, AKAIN1, DPF3, HMGN2P36, ANKRD26P2, TBXA2R, TRIM42, AC000367.1, IAPP, AC016717.1, OR2A9P, TRIM49B, PGAM1P3, DNAH6, SLC5A4P1, FRMPD4, AC087651.2, RP5-837M10.1, RP11-191A15.2, PLPPR5,
KCNA7, VDAC3P1, CNTNAP3B, PPIL3, ITGA1, NECTIN4-AS1, HDIP1, RPS3AP44, CTBP2P1, AGMO, TYRO3, CTD-3105H18.14, NALF1, RP11-241F15.9, HTN3, DGAT2, ATAD3B, RPL7AP57, GOLGA7, ERLEC1, PUS7L, MTCO1P25, WDR35, SCD5, INCENP,
BTBD19, RPL31P57, PACRGL, RP11-412B14.2, GGA1, ANP32BP1, MTHFD2P6, PAAF1, CT476828.20, ZSCAN30, SANBR, C5orf15, FOXM1, CSF2, RP11-718B12.5, ERN2, NDUFS5P1, SOCS2, MYO15A, C9, PAQR8, ENAH, PPARG, ZNF419, ZNF33B,
AC008914.1, ZNF286B, RYKP1, SBF2, PPFIBP1, COQ8A, OR7E59P, GHR, NMNAT2, MAGEL2, SLC22A20P, ASS1P1, C14orf132, ZNF445, PAICSP4, MRPS33, AC006386.1, AC012005.1, NFASC, IFT88, PODNL1, RP11-570L14.1, SCART1, RP11-403D15.1, PCDHA10,
RP13-177J6.4, CADPS, EPHA10, EGLN1, IL15, HCN2, DUXAP7, TRMT9B, NTM, UGT2B4, IDNK, ATP10B, RP11-49C9.2, POTEC, PDX1, SYNPO2, TTBK1, ABCA9, DCT, WDPCP, RP11-606M12.1, PFN2, CTC-535M15.1, CSRNP3, RHOT1P1,
MTCO1P24, YBX1P4, RP11-288G3.3, WFDC1, SYT12, DIP2C-AS1, PHOX2A, TBX2, MAST1, TBX3, RSPO3, CH17-140K24.5, CACTIN, TWIST1, PHLDB2, ARHGEF25, AC009336.19, AC114812.9, HOXC5, MYPN, HAP1, HOXD4, VAX2, PPIAL4G, KCTD16,
RP3-407E4.2, CCDC144A, FAM167A, SHC3, SCLY, RP11-117N2.2, GUF1, POTEI, RIMS4, NETO2, RP11-1084A12.1, RTBDN, MXRA7, CNTFR, PRKRA, CNR2, STMN2, HOXC8, NAV3, HOXD8, RBFOX2, CENPL, UNC5B, INA, NEFL,
CCDC169, UCHL1, CDC20B, TF, GULP1, SLC18A3, PHYHIPL, RPLP1P13, OPN5, PRPH, MAB21L1, HEATR5A, RGS5, PRSS12, NRCAM, GREM1, PHF21B, MARCHF11, TLX2, TH, ADAMTS19, TRIM67, TFAP2B, CMTR2, HAND2,
TAGLN3, SYT17, CHGA, ANK2, SCN3A, FAM163B, HOXD9, UBE2Q2P10, SFRP1, RP13-395E19.4, UNC79, MAB21L2, HMX1, GNAO1, MYCN, NPM1P11, CDK5R2, USHBP1, CCND1, MTUS1, DCX, PLA2R1, AC144838.3, TUBB3, PCDHA8
